microRNA set: MDFIC
Species: Gallus gallus
Database: miEAA, miRTarBase mature

microRNAs (1):
- gga-miR-130a-3p
